Organism: Mus musculus
Source: Enrichr library KOMP2 Mouse Phenotypes 2022
Set type: genes associated with a phenotype
Resource: https://www.mousephenotype.org/

Genes (12):
Nxn, G2e3, Alkbh1, Tmem237, Rnft1, Cfap161, Trim13, Sbspon, Dop1a, Sack1h, Golt1b, Atg7

Gene list: Abnormal Mammary Gland Morphology (MP:0000627)
